Scopoletin
Homo sapiens, Harmonizome dataset CTD Gene-Chemical Interactions

A hydroxycoumarin that is umbelliferone bearing a methoxy substituent at position 6. (Chemical Entities of Biological Interest Ontology, CHEBI_17488)

Link: http://ctdbase.org/detail.go?type=chem&acc=D012603
Set type: chemical
Association: gene-chemical associations by manual literature curation
Measurement: association by literature curation

Genes (9):
- UGT1A9 (UDP glucuronosyltransferase family 1 member A9)
- UGT1A3 (UDP glucuronosyltransferase family 1 member A3)
- UGT1A1 (UDP glucuronosyltransferase family 1 member A1)
- XPC (XPC complex subunit, DNA damage recognition and repair factor)
- UGT2B15 (UDP glucuronosyltransferase family 2 member B15)
- UGT1A8 (UDP glucuronosyltransferase family 1 member A8)
- UGT1A6 (UDP glucuronosyltransferase family 1 member A6)
- UGT1A10 (UDP glucuronosyltransferase family 1 member A10)
- UGT1A7 (UDP glucuronosyltransferase family 1 member A7)
